# vesicle-mediated transport in synapse (GO:0099003)

Organism: Drosophila melanogaster
Source: FlyEnrichr library GO Biological Process 2018
Set type: genes annotated to a Gene Ontology biological process

Genes (50):
Blos1, Nrx-1, Syngr, Arl1, BicD, Miro, Khc, ttv, unc-13, lap, Rab11, twf, Arf6, EndoA, fwe, stmA, Stam, Nlg3, Snap25, htt, Arf4, stj, sesB, CASK, sfl,
spin, Eps-15, shi, lqf, Syt1, AP-2alpha, Lrrk, DCTN1-p150, Synj, unc-104, Dab, stnB, Synd, g, stnA, lqfR, Rop, Rab5, Arf1, tweek, Vps35, Cdk5, nonC, Arl2, Dap160
